Organism: Homo sapiens
Source: miEAA, GO Annotations indirect mature

microRNAs (24):
- hsa-miR-106b-3p
- hsa-miR-1226-5p
- hsa-miR-183-3p
- hsa-miR-26b-5p
- hsa-miR-30a-5p
- hsa-miR-30b-5p
- hsa-miR-30c-5p
- hsa-miR-30d-5p
- hsa-miR-30e-5p
- hsa-miR-3158-3p
- hsa-miR-3158-5p
- hsa-miR-329-3p
- hsa-miR-3616-3p
- hsa-miR-362-3p
- hsa-miR-3941
- hsa-miR-4502
- hsa-miR-4640-3p
- hsa-miR-4721
- hsa-miR-5193
- hsa-miR-603
- hsa-miR-615-3p
- hsa-miR-660-3p
- hsa-miR-6798-3p
- hsa-miR-8485

microRNA set: N-acetylgalactosamine 4-sulfate 6-O-sulfotransferase activity (GO:0050659)
